Organism: Homo sapiens
Source: Enrichr library Rare Diseases GeneRIF ARCHS4 Predictions
Set type: genes associated with a disease
Resource: https://www.ncbi.nlm.nih.gov/gene/about-generif

Genes (200):
ABCC1, ABCD1, ABL1, ACTN1, ACTN4, ADAM9, AKT1, AMPD3, ANKRD52, ANO6, ANXA11, APH1A, ARAP1, ARHGAP31, ARHGEF11, ARHGEF2, ATP13A3, B4GALT5, BCL3, CAPN2, CAPNS1, CAPZB, CAVIN1, CD151, CD81,
CEBPB, CHMP4B, CHPF2, CKAP4, CLCN7, CLIC4, CNOT12, CRTAP, CTDSP2, CTSZ, CYFIP1, DENND5A, DNM2, DRAM1, ECE1, EFEMP2, EHBP1L1, EHD1, EHD2, EHD4, ELF4, ELL, EMILIN1, ENG, ERF,
EXT1, FBRS, FLII, FLNA, FNDC3B, FOSL2, FURIN, GAA, GAK, GALNT2, GANAB, GAS6, GNAI2, GNB2, GNS, GPR107, GRINA, GRN, HDLBP, HEG1, HELZ2, ICAM1, IER3, IGF2R, IL13RA1,
INF2, INPPL1, ISY1-RAB43, ITGB1, ITGB5, KDM5C, KIRREL1, LAMB2, LAMC1, LAMP1, LASP1, LMNA, LOXL2, LRP1, LRP10, LTBP2, MAFG, MAN2B1, MAPKAPK2, METRNL, MGAT1, MGAT4B, MINK1, MMP14, MOGS,
MRC2, MSN, MVP, MYH9, MYO1C, MYO1E, MYO9B, MYOF, NAGLU, NCOR2, NDST1, NFE2L1, NFKB2, NIBAN2, NOTCH2, NUCB1, OGFR, P4HB, PACSIN2, PALM2AKAP2, PDCD1LG2, PFKFB3, PHRF1, PICALM, PIEZO1,
PIM3, PLAUR, PLEKHM2, PLEKHO2, PLOD1, PLXNB2, PLXND1, PNPLA6, POFUT2, PPARD, PPP1R18, PTPN1, PXDC1, PXN, RAB35, RAB5C, RAPGEF1, RCN3, RELB, RNF19B, RRAS, RRBP1, SBNO2, SCAF1, SDF4,
SEC61A1, SELENON, SEPTIN9, SERPINH1, SH3BP5L, SHC1, SIRPA, SLC12A4, SLC16A3, SLC39A7, SLC4A2, SNX33, SNX9, SOCS3, SPHK1, SPSB1, SRC, STAT6, SUPT6H, SURF4, SZRD1, TAOK2, TBC1D2B, TFE3, TGFB1,
TGFBR2, TGOLN2, TICAM1, TIMP2, TLN1, TMBIM1, TMEM127, TMEM63B, TNFRSF1A, TNIP1, TNS3, TOM1, TPD52L2, TPM4, TRAM2, TRIM25, TRIP10, TSPAN4, UBE2Z, UPF1, VASP, WDR1, ZC3H12A, ZDHHC5, ZYX

Gene list: Chondrosarcoma
